Disease: Spinocerebellar Ataxia Type 1
Species: Homo sapiens
Database: DisGeNET, curated associations
UMLS: C0752120
Class: Disease or Syndrome

Associated genes (34):
- ATXN1 (ataxin 1): score 1.00; CTD, GENOMICS_ENGLAND, ORPHANET; 5 papers
- ATXN2 (ataxin 2): score 0.40; CTD; 2 papers
- CACNA1A (calcium voltage-gated channel subunit alpha1 A): score 0.32; CTD; 2 papers
- GRM1 (glutamate metabotropic receptor 1): score 0.31; CTD; 0 papers
- ATXN7 (ataxin 7): score 0.31; CTD; 1 papers
- RBM17 (RNA binding motif protein 17): score 0.31; CTD; 1 papers
- ATXN1L (ataxin 1 like): score 0.31; CTD; 1 papers
- FOXC1 (forkhead box C1): score 0.30; CTD; 1 papers
- GFI1 (growth factor independent 1 transcriptional repressor): score 0.30; CTD; 1 papers
- GRID2 (glutamate ionotropic receptor delta type subunit 2): score 0.30; CTD; 0 papers
- MME (membrane metalloendopeptidase): score 0.30; CTD; 0 papers
- PPP2R2B (protein phosphatase 2 regulatory subunit Bbeta): score 0.30; CTD; 1 papers
- PRKCG (protein kinase C gamma): score 0.30; CTD; 1 papers
- SPTBN2 (spectrin beta, non-erythrocytic 2): score 0.30; CTD; 0 papers
- TRPC3 (transient receptor potential cation channel subfamily C member 3): score 0.30; CTD; 0 papers
- CACNA1G (calcium voltage-gated channel subunit alpha1 G): score 0.30; CTD; 0 papers
- RUBCN (rubicon autophagy regulator): score 0.30; CTD; 0 papers
- STUB1 (STIP1 homology and U-box containing protein 1): score 0.30; CTD; 0 papers
- NOP56 (NOP56 ribonucleoprotein): score 0.30; CTD; 0 papers
- AFG3L2 (AFG3 like matrix AAA peptidase subunit 2): score 0.30; CTD; 1 papers
- CIC (capicua transcriptional repressor): score 0.30; CTD; 1 papers
- TDP2 (tyrosyl-DNA phosphodiesterase 2): score 0.30; CTD; 0 papers
- WWOX (WW domain containing oxidoreductase): score 0.30; CTD; 0 papers
- ANO10 (anoctamin 10): score 0.30; CTD; 0 papers
- CWF19L1 (CWF19 like cell cycle control factor 1): score 0.30; CTD; 0 papers
- SNX14 (sorting nexin 14): score 0.30; CTD; 0 papers
- SCYL1 (SCY1 like pseudokinase 1): score 0.30; CTD; 0 papers
- ELOVL5 (ELOVL fatty acid elongase 5): score 0.30; CTD; 0 papers
- UBA5 (ubiquitin like modifier activating enzyme 5): score 0.30; CTD; 0 papers
- TTBK2 (tau tubulin kinase 2): score 0.30; CTD; 1 papers
- VWA3B (von Willebrand factor A domain containing 3B): score 0.30; CTD; 0 papers
- SYT14 (synaptotagmin 14): score 0.30; CTD; 0 papers
- TGM6 (transglutaminase 6): score 0.30; CTD; 0 papers
- CCDC88C (coiled-coil and HOOK domain protein 88C): score 0.30; CTD; 0 papers
